# mitotic recombination (GO:0006312)

Organism: Mus musculus
Source: miEAA, GO Annotations indirect mature

microRNAs (14):
mmu-miR-3473c, mmu-miR-466p-3p, mmu-miR-126a-5p, mmu-miR-1b-5p, mmu-miR-466c-3p, mmu-miR-466i-3p, mmu-miR-466f-3p, mmu-miR-466m-3p, mmu-miR-329-3p, mmu-miR-466b-3p, mmu-miR-362-3p, mmu-miR-466o-3p, mmu-miR-883a-3p, mmu-miR-883b-3p
